Kinase: GSK3alpha
Species: Homo sapiens
Database: KEA3, NetworKIN library
Content: substrates predicted by NetworKIN

Predicted substrates (149):
- ATP6V0D1 (ATPase H+ transporting V0 subunit d1)
- ACTB (actin beta)
- AKAP11 (A-kinase anchoring protein 11)
- ARHGEF7 (Rho guanine nucleotide exchange factor 7)
- TP53 (tumor protein p53)
- TBC1D4 (TBC1 domain family member 4)
- MTOR (mechanistic target of rapamycin kinase)
- SRP72 (signal recognition particle 72)
- PIK3R1 (phosphoinositide-3-kinase regulatory subunit 1)
- CTNND2 (catenin delta 2)
- HYOU1 (hypoxia up-regulated 1)
- TSPYL2 (TSPY like 2)
- MAP3K11 (mitogen-activated protein kinase kinase kinase 11)
- PLA2G6 (phospholipase A2 group VI)
- APP (amyloid beta precursor protein)
- STAT3 (signal transducer and activator of transcription 3)
- SIAH1 (siah E3 ubiquitin protein ligase 1)
- CDH2 (cadherin 2)
- PLEK (pleckstrin)
- HSF1 (heat shock transcription factor 1)
- DVL2 (dishevelled segment polarity protein 2)
- AKT1 (AKT serine/threonine kinase 1)
- IRS2 (insulin receptor substrate 2)
- NFYA (nuclear transcription factor Y subunit alpha)
- DAB2 (DAB adaptor protein 2)
- CCND1 (cyclin D1)
- CLIP1 (CAP-Gly domain containing linker protein 1)
- YWHAZ (tyrosine 3-monooxygenase/tryptophan 5-monooxygenase activation protein zeta)
- NBR1 (NBR1 autophagy cargo receptor)
- SGK3 (serum/glucocorticoid regulated kinase family member 3)
- NOTCH1 (notch receptor 1)
- FZD6 (frizzled class receptor 6)
- BCL2L11 (BCL2 like 11)
- MYC (MYC proto-oncogene, bHLH transcription factor)
- SEC31A (SEC31 homolog A, COPII component)
- CEBPB (CCAAT enhancer binding protein beta)
- IRS1 (insulin receptor substrate 1)
- BIN2 (bridging integrator 2)
- EBNA1BP2 (EBNA1 binding protein 2)
- SYVN1 (synoviolin 1)
- CDH1 (cadherin 1)
- PRKCG (protein kinase C gamma)
- CUL7 (cullin 7)
- SYN1 (synapsin I)
- E2F1 (E2F transcription factor 1)
- CTNNB1 (catenin beta 1)
- CDKN1B (cyclin dependent kinase inhibitor 1B)
- GLI2 (GLI family zinc finger 2)
- SLC2A1 (solute carrier family 2 member 1)
- BUB1 (BUB1 mitotic checkpoint serine/threonine kinase)
- TLN1 (talin 1)
- DEAF1 (DEAF1 transcription factor)
- ABCB1 (ATP binding cassette subfamily B member 1)
- JUP (junction plakoglobin)
- LRSAM1 (leucine rich repeat and sterile alpha motif containing 1)
- AXIN2 (axin 2)
- YWHAQ (tyrosine 3-monooxygenase/tryptophan 5-monooxygenase activation protein theta)
- GYS1 (glycogen synthase 1)
- EIF2S1 (eukaryotic translation initiation factor 2 subunit alpha)
- PXN (paxillin)
- SSR1 (signal sequence receptor subunit 1)
- EP300 (EP300 lysine acetyltransferase)
- ADD2 (adducin 2)
- ZCCHC8 (zinc finger CCHC-type containing 8)
- VANGL1 (VANGL planar cell polarity protein 1)
- EIF2S2 (eukaryotic translation initiation factor 2 subunit beta)
- TSC2 (TSC complex subunit 2)
- ILK (integrin linked kinase)
- TATDN2 (TatD DNase domain containing 2)
- EIF4EBP1 (eukaryotic translation initiation factor 4E binding protein 1)
- CREB1 (cAMP responsive element binding protein 1)
- RBL2 (RB transcriptional corepressor like 2)
- PSEN1 (presenilin 1)
- DNM1L (dynamin 1L)
- PRKD3 (protein kinase D3)
- AKT2 (AKT serine/threonine kinase 2)
- BAD (BCL2 associated agonist of cell death)
- LEF1 (lymphoid enhancer binding factor 1)
- GYS2 (glycogen synthase 2)
- CASP3 (caspase 3)
- AMER1 (APC membrane recruitment protein 1)
- MCL1 (MCL1 apoptosis regulator, BCL2 family member)
- CLASP1 (cytoplasmic linker associated protein 1)
- CASP9 (caspase 9)
- BIRC2 (baculoviral IAP repeat containing 2)
- DDX3X (DEAD-box helicase 3 X-linked)
- CLIP2 (CAP-Gly domain containing linker protein 2)
- TSC1 (TSC complex subunit 1)
- LRP6 (LDL receptor related protein 6)
- LMNA (lamin A/C)
- ESR1 (estrogen receptor 1)
- PI3 (peptidase inhibitor 3)
- SH2D1A (SH2 domain containing 1A)
- DCTN1 (dynactin subunit 1)
- PTEN (phosphatase and tensin homolog)
- JUN (Jun proto-oncogene, AP-1 transcription factor subunit)
- EIF2B5 (eukaryotic translation initiation factor 2B subunit epsilon)
- PARD6A (par-6 family cell polarity regulator alpha)
- MAP1B (microtubule associated protein 1B)
- NEDD4L (NEDD4 like E3 ubiquitin protein ligase)
- FOXO3 (forkhead box O3)
- BCL2 (BCL2 apoptosis regulator)
- AKT3 (AKT serine/threonine kinase 3)
- SMAD3 (SMAD family member 3)
- PTGS2 (prostaglandin-endoperoxide synthase 2)
- SLC2A4 (solute carrier family 2 member 4)
- CDH17 (cadherin 17)
- SNCAIP (synuclein alpha interacting protein)
- AXIN1 (axin 1)
- SETD1B (SET domain containing 1B, histone lysine methyltransferase)
- CSNK1G1 (casein kinase 1 gamma 1)
- DVL3 (dishevelled segment polarity protein 3)
- PARP1 (poly(ADP-ribose) polymerase 1)
- HNF4A (hepatocyte nuclear factor 4 alpha)
- SRSF1 (serine and arginine rich splicing factor 1)
- IMPA1 (inositol monophosphatase 1)
- GATA4 (GATA binding protein 4)
- AR (androgen receptor)
- PEBP1 (phosphatidylethanolamine binding protein 1)
- PRKCZ (protein kinase C zeta)
- WFS1 (wolframin ER transmembrane glycoprotein)
- PPP1R2 (protein phosphatase 1 regulatory inhibitor subunit 2)
- TGS1 (trimethylguanosine synthase 1)
- H1-5 (H1.5 linker histone, cluster member)
- RCAN1 (regulator of calcineurin 1)
- PRKCA (protein kinase C alpha)
- PHF1 (PHD finger protein 1)
- PRKACA (protein kinase cAMP-activated catalytic subunit alpha)
- NFATC2 (nuclear factor of activated T cells 2)
- PRKAR2A (protein kinase cAMP-dependent type II regulatory subunit alpha)
- APC (APC regulator of Wnt signaling pathway)
- PPP2R5B (protein phosphatase 2 regulatory subunit B'beta)
- KMT2A (lysine methyltransferase 2A)
- PI4K2A (phosphatidylinositol 4-kinase type 2 alpha)
- ZBTB17 (zinc finger and BTB domain containing 17)
- DPYSL2 (dihydropyrimidinase like 2)
- PRKN (parkin RBR E3 ubiquitin protein ligase)
- BCL3 (BCL3 transcription coactivator)
- PRKCD (protein kinase C delta)
- SEC23A (SEC23 homolog A, COPII component)
- PLD1 (phospholipase D1)
- INPP5F (inositol polyphosphate-5-phosphatase F)
- PPARG (peroxisome proliferator activated receptor gamma)
- FOXO1 (forkhead box O1)
- PDK1 (pyruvate dehydrogenase kinase 1)
- GSK3A (glycogen synthase kinase 3 alpha)
- FRAT1 (FRAT regulator of Wnt signaling pathway 1)
- IRF3 (interferon regulatory factor 3)
- SRPRA (SRP receptor subunit alpha)
